Organism: Homo sapiens
Source: miEAA, miRWalk GO mature

microRNAs (8):
- hsa-miR-192-5p
- hsa-miR-320a-3p
- hsa-miR-451a
- hsa-miR-215-5p
- hsa-miR-744-5p
- hsa-miR-7-5p
- hsa-miR-335-5p
- hsa-miR-769-5p

microRNA set: GO0005126 cytokine receptor binding
